Gene list: diallyl
Species: Homo sapiens
Database: Harmonizome dataset GeneRIF Biological Term Annotations
Set type: biological term
Association: gene-biological term associations from literature-supported statements describing functions of genes
Measurement: association by literature curation

Genes (14):
- NOS3 (nitric oxide synthase 3)
- MMP9 (matrix metallopeptidase 9)
- MAPK1 (mitogen-activated protein kinase 1)
- MAPK3 (mitogen-activated protein kinase 3)
- CASP3 (caspase 3)
- FASLG (Fas ligand)
- STAT1 (signal transducer and activator of transcription 1)
- SHC1 (SHC adaptor protein 1)
- MUC5B (mucin 5B, oligomeric mucus/gel-forming)
- MMP2 (matrix metallopeptidase 2)
- NOTCH1 (notch receptor 1)
- FAS (Fas cell surface death receptor)
- MAPK14 (mitogen-activated protein kinase 14)
- CHEK1 (checkpoint kinase 1)
